Lysine-specific histone demethylase 1 (LSD)
Therapeutic Target Database, clinical trial target

Gene: KDM1A
Synonyms: Lysine-specific histone demethylase 1A; LSD1; KIAA0601; KDM1; Flavin-containing amine oxidase domain-containing protein 2; BRAF35-HDAC complex protein BHC110; AOF2
Class: CH-NH(2) donor oxidoreductase
EC number: EC 1.-.-.-
Function: Histone demethylase that can demethylate both 'Lys-4' (H3K4me) and 'Lys-9' (H3K9me) of histone H3, thereby acting as a coactivator or a corepressor, depending on the context. Acts by oxidizing the substrate by FAD to generate the corresponding imine that is subsequently hydrolyzed. Acts as a corepressor by mediating demethylation of H3K4me, a specific tag for epigenetic transcriptional activation. Demethylates both mono- (H3K4me1) and di-methylated (H3K4me2) H3K4me. May play a role in the repression of neuronal genes. Alone, it is unable to demethylate H3K4me on nucleosomes and requires the presence of RCOR1/CoREST to achieve such activity. Also acts as a coactivator of androgen receptor (ANDR)-dependent transcription, by being recruited to ANDR target genes and mediating demethylation of H3K9me, a specific tag for epigenetic transcriptional repression. The presence of PRKCB in ANDR-containing complexes, which mediates phosphorylation of 'Thr-6' of histone H3 (H3T6ph), a specific tag that prevents demethylation H3K4me, prevents H3K4me demethylase activity of KDM1A. Demethylates di-methylated 'Lys-370' of p53/TP53 which prevents interaction of p53/TP53 with TP53BP1 and represses p53/TP53-mediated transcriptional activation. Demethylates and stabilizes the DNA methylase DNMT1. Required for gastrulation during embryogenesis. Component of a RCOR/GFI/KDM1A/HDAC complex that suppresses, via histone deacetylase (HDAC) recruitment, a number of genes implicated in multilineage blood cell development. Effector of SNAI1-mediated transcription repression of E-cadherin/CDH1, CDN7 and KRT8. Required for the maintenance of the silenced state of the SNAI1 target genes E-cadherin/CDH1 and CDN7.

Drugs by highest clinical status
Phase 2: IMG-7289 (inhibitor); Vafidemstat; CC-90011; ORY-2001
Phase 1/2: INCB59872 (inhibitor)
Phase 1: CC-90011 (inhibitor); GSK2879552 (inhibitor); Seclidemstat; TAS-1440
Patented: PMID27019002-Compound-16 (inhibitor); PMID27019002-Compound-41 (inhibitor); Benzenamine derivative 2 (inhibitor); PMID27019002-Compound-28a (inhibitor); Aryl cyclopropylamine derivative 5 (inhibitor); Pyrimidine derivative 17 (inhibitor); PMID27019002-Compound-31b (inhibitor); Benzenamine derivative 3 (inhibitor); Cyclopropylamine derivative 1 (inhibitor); N6-cyclopropyllydine derivative 1 (inhibitor); Tarnylcypromine derivative 1 (inhibitor); Cyclopropylamine derivative 7 (inhibitor); Aryl cyclopropylamine derivative 4 (inhibitor); PMID27019002-Compound-45 (inhibitor); PMID27019002-Compound-13 (inhibitor); PMID27019002-Compound-49 (inhibitor); Cyclopropylamine derivative 4 (inhibitor); PMID27019002-Compound-42b (inhibitor); PMID27019002-Compound-31a (inhibitor); PMID27019002-Compound-43c (inhibitor); Aryl cyclopropylamine derivative 3 (inhibitor); Benzenamine derivative 4 (inhibitor); Cyclopropylamine derivative 6 (inhibitor); Pyrimidine derivative 16 (inhibitor); PMID27019002-Compound-28 (inhibitor); Heteroaryl-cyclopropylamine derivative 2 (inhibitor); Cyclopropylamine derivative 5 (inhibitor); PMID27019002-Compound-43b (inhibitor); Pyrimidine derivative 18 (inhibitor); Cyclopropylamine derivative 3 (inhibitor); PMID27019002-Compound-20b (inhibitor); PMID27019002-Compound-50 (inhibitor); Cyclopropylamine derivative 8 (inhibitor); PMID27019002-Compound-43a (inhibitor); Benzenamine derivative 1 (inhibitor); PMID27019002-Compound-7 (inhibitor); PMID27019002-Compound-42a (inhibitor); PMID27019002-Compound-37a (inhibitor); PMID27019002-Compound-44 (inhibitor); PMID27019002-Compound-21a (inhibitor); PMID27019002-Compound-37b (inhibitor); Heteroaryl-cyclopropylamine derivative 4 (inhibitor); Cyclopropylamine derivative 11 (inhibitor); PMID25399762-Compound-Table 6-11 (inhibitor); PMID27019002-Compound-20a (inhibitor); Cyclopropylamine derivative 9 (inhibitor); PMID25399762-Compound-Table 6-13 (inhibitor); Heteroaryl-cyclopropylamine derivative 3 (inhibitor); Cyclopropylamine derivative 13 (inhibitor); PMID27019002-Compound-21b (inhibitor); PMID27019002-Compound-48 (inhibitor); PMID25399762-Compound-Table 6-10 (inhibitor); PMID25399762-Compound-Table 6-12 (inhibitor); PMID25399762-Compound-Table 6-9 (inhibitor); PMID25399762-Compound-Table 6-14 (inhibitor); PMID25399762-Compound-Table 6-15 (inhibitor); Cyclopropylamine derivative 12 (inhibitor); PMID27019002-Compound-21c (inhibitor); Cyclopropylamine derivative 10 (inhibitor); PMID27019002-Compound-47 (inhibitor)
Patented: PMID27019002-Compound-17 (inhibitor); N-(2-phenylcyclopropyl) amino acid derivative 2 (inhibitor); PMID27019002-Compound-46 (inhibitor); Cyclic peptide derivative 1 (inhibitor); Heteroaryl-cyclopropylamine derivative 1 (inhibitor); N-(2-phenylcyclopropyl) amino acid derivative 3 (inhibitor); N-(2-phenylcyclopropyl) amino acid derivative 1 (inhibitor); Tarnylcypromine derivative 2 (inhibitor); Tarnylcypromine derivative 3 (inhibitor)
Investigative: OG-L002 (inhibitor); GSK-LSD1 (inhibitor); NCL-1 (inhibitor)
